GO term: P-body assembly
Species: Sus scrofa
Database: Gene Ontology annotations
Description: The aggregation, arrangement and bonding together of proteins and RNA molecules to form a cytoplasmic mRNA processing body.
Identifier: GO:0033962
Synonyms: cytoplasmic mRNA processing body assembly; P body assembly
Parent terms: is a membraneless organelle assembly
Aspect: biological process
Evidence codes: IBA biological aspect of ancestor; IEA electronic annotation

Genes annotated directly (3):
- EDC3 (enhancer of mRNA decapping 3): involved in, IBA
- LSM4 (LSM4 homolog, U6 small nuclear RNA and mRNA degradation associated): involved in, IBA
- SPG11 (SPG11 vesicle trafficking associated, spatacsin): involved in, IBA

Genes annotated directly: involved in, IEA (4):
TNRC6A, DYNC1H1, RC3H1, EIF4ENIF1
